# Lmpp-like lscs, Blood

Organism: Homo sapiens
Source: singleCellBase
Tissue: Blood

Markers, PMID 31222014 (2):
CD34 CD45RA

Papers: Single-cell RNA sequencing reveals compromised immune microenvironment in precursor stages of multiple myeloma
